Organism: Homo sapiens
Source: Harmonizome dataset DisGeNET Gene-Disease Associations
Set type: disease
Association: gene-disease associations curated from genetic association studies
Measurement: genetic association by data aggregation from genome-wide association and other genetic association studies

Genes (21):
- ABCG2 (ATP binding cassette subfamily G member 2 (JR blood group))
- ADM (adrenomedullin)
- ARL4D (ARF like GTPase 4D)
- CAT (catalase)
- DCDC2 (doublecortin domain containing 2)
- ELANE (elastase, neutrophil expressed)
- FNDC1 (fibronectin type III domain containing 1)
- HSPA4 (heat shock protein family A (Hsp70) member 4)
- HYOU1 (hypoxia up-regulated 1)
- MTOR (mechanistic target of rapamycin kinase)
- NANS (N-acetylneuraminate synthase)
- NES (nestin)
- PDGFRB (platelet derived growth factor receptor beta)
- PIK3R1 (phosphoinositide-3-kinase regulatory subunit 1)
- POU5F1 (POU class 5 homeobox 1)
- PPP1R15A (protein phosphatase 1 regulatory subunit 15A)
- RPS3 (ribosomal protein S3)
- SOD1 (superoxide dismutase 1)
- SOD2 (superoxide dismutase 2)
- TLR4 (toll like receptor 4)
- TSPAN31 (tetraspanin 31)

Set: Transient Ischemia
Link: https://www.disgenet.org/browser/0/1/0/C0022118
